# FOXD4 (forkhead box D4)

Organism: Homo sapiens
Source: ChEA3 tissue library, circulatory
Content: genes co-expressed with the factor in samples of this tissue

Co-expressed genes (300):
MLF2, TMUB1, FAM174C, MRPL12, WASH7P, MRPL4, CCDC124, MANBAL, POLR2E, SLC25A39, SPEF1, RNF126, DOHH, FAAP20, PAXX, RSPH1, LRFN4, C1QTNF12, RHOT2, SLC52A2, SCAMP3, UPK2, TMEM222, HSPBP1, CNPPD1,
ATP5F1D, SLC39A3, AURKAIP1, RHBDD2, FAM86C1P, R3HDM4, DGCR6L, CCDC74B, PIGT, AKT1S1, PPP1R16A, SLC66A1, POLR3H, RP11-81A22.5, SNX8, MYG1, PUSL1, RBM42, BSG, PLEKHN1, NME2, CYBA, SLC2A4RG, CENPT, LMF2,
UCK1, UBALD1, SRM, PPFIA3, PMVK, RHOD, VSIG10L, BBLN, PFN1, CNIH2, RTL8A, SSH3, UPK1A, ADRM1, FBXL6, ADISSP, NENF, KLF16, HRAS, NCKIPSD, TMEM191B, EMC9, EOLA2, SMKR1, ABHD14B,
GPR137, DNTTIP1, DPM2, CCDC22, YDJC, PTGES2, IRF3, ENTR1, TAF6, PORCN, ZDHHC12, SLC35H1, C1orf159, MECR, ZNF408, SPDYE17, ABHD12, TBC1D25, LAGE3, ALG3, NOC4L, FAM156B, OTUD5, MRPL28, CCDC74A,
PMM1, ERI3, KPTN, AGPAT2, PTPA, PYCR3, CFAP410, PERM1, ECE2, NSMF, ITPA, GNB2, ACD, ZMYND19, TMEM191A, CD320, KRT8P12, SDHAF1, STK11IP, ATG101, SLC61A1, NRSN2, MRPS34, PAQR6, PRDX5,
CCDC9, CCDC184, CCDC137, RASSF7, TRMT61A, RPL8, TEX264, SIRT6, MDH2, STUB1, ZSCAN12P1, ZNF593, CAPNS1, THAP4, PEMT, PCBP4, MLST8, NUDC, NTMT1, MRPS2, BCL2L12, SF3B4, SURF1, KLHL17, GEMIN8P4,
SAC3D1, MOSPD3, TSEN34, JOSD2, RALY, SLC66A2, HSD17B10, BCL7B, ECI1, MTX1, MRPL38, SLC26A10P, GLI4, EIF6, ASB13, CORT, RPS6KA4, B3GAT3, ALKBH2, DRAP1, GSS, ACOT7, CHMP1A, SMYD5, TMEM86B,
RNF187, FAM50A, EMD, RAB34, POLD2, SLC4A2, MSRB1, BOP1, ASCC2, ZFAND2B, TSR2, DECR2, PRKRIP1, RPS19BP1, RHOV, ZNF777, DCXR, CUEDC1, YBEY, NSFL1C, LDOC1, ABHD16B, MAP7D1, SLC25A22, CHLSN,
RCE1, COL11A2, F12, MIIP, USF2, PIERCE1, AAMP, METTL1, RRP9, TMEM147, MCAT, FDX2, ATAD3A, PRR7, DYNLRB1, TRADD, CDK3, PDXP, AIFM2, ROPN1L, HMBS, BEST4, MIF, CHMP4B, COPRS,
LRFN1, IKBKG, TMEM54, ROGDI, ZFPL1, COTL1, SIRT7, PAM16, TMEM160, NDUFB11, TFE3, TENT5B, REEP4, ARHGDIA, ARAF, ALKBH6, FO538757.1, PIP5KL1, ATP6V0C, DCAF4, REEP6, VPS25, ARF5, FAHD2CP, LCMT1,
OGFOD3, ELK1, ATOH7, CCNE1, TESK1, KATNB1, SH2B2, C6orf136, MFSD12, POMGNT2, SLC25A1, STK32C, FBXO17, PIN1, NAA80, FLYWCH2, TOMM40, APLP1, CCNQ, SMOX, TELO2, AIFM1, RING1, PRR13, PDF,
PPM1J, C8orf33, TRIM11, ATP6V0E2, SDF4, ZGPAT, LRRC46, SORBS3, INO80E, RP11-109N23.6, DDRGK1, BRMS1, BACC1, GALNS, RP5-1187M17.10, INAFM1, SPSB2, FBXO41, GPR3, JMJD8, KTI12, CCNO, TRAPPC1, SSNA1, C1orf122
